# decreased size of the inner ear

Organism: Xenopus laevis
Source: Xenbase phenotype annotations

An abnormal reduction in the size of the inner ear.

Genes whose perturbation gives this phenotype (2):
- six1.L (SIX homeobox 1 L homeolog): mRNA injection PMID:31980437
- six1.S (SIX homeobox 1 S homeolog): mRNA injection PMID:31980437

Identifier: XPO:0128333
Synonyms: abnormally small inner ear
